GO term: cerebellar molecular layer formation
Species: Sus scrofa
Database: Gene Ontology annotations
Description: The process that gives rise to the cerebellar molecular layer. This process pertains to the initial formation of a structure from unspecified parts. The molecular layer is the outermost layer of the cerebellar cortex. It contains the parallel fibers of the granule cells, interneurons such as stellate and basket cells, and the dendrites of the underlying Purkinje cells.
Identifier: GO:0021688
Parent terms: is a anatomical structure formation involved in morphogenesis; part of cerebellar molecular layer morphogenesis; part of cerebellar cortex formation
Aspect: biological process
Evidence codes: IEA electronic annotation

Genes annotated directly (1):
- DLL1 (delta like canonical Notch ligand 1): involved in, IEA
